Organism: Bos taurus
Source: Gene Ontology annotations
Aspect: cellular component
Evidence codes: IBA biological aspect of ancestor; IEA electronic annotation; ISS sequence or structural similarity

Genes annotated directly (9):
- APOA1 (apolipoprotein A1): is active in, IBA
- APOA4 (apolipoprotein A4): is active in, IBA
- APOE (apolipoprotein E): is active in, IBA | located in, IEA; ISS
- ARRDC1 (arrestin domain containing 1): located in, IEA
- ARRDC4 (arrestin domain containing 4): located in, IEA
- HAS2 (hyaluronan synthase 2): located in, ISS
- HEXD (hexosaminidase D): located in, IEA; ISS
- PHOSPHO1 (phosphoethanolamine/phosphocholine phosphatase 1): located in, IEA
- PMEL (premelanosome protein): located in, ISS; IEA

Further genes annotated to more specific terms (52):
- SLC30A3 (solute carrier family 30 member 3)
- SLC9A3 (solute carrier family 9 member A3)
- SCNN1B (sodium channel epithelial 1 subunit beta)
- ACTG1 (actin gamma 1)
- YBX1 (Y-box binding protein 1)
- KCNMA1 (potassium calcium-activated channel subfamily M alpha 1)
- RBMXL2 (RBMX like 2)
- A0AAF6YHR7
- TMEM98 (transmembrane protein 98)
- ALB (albumin)
- NAGLU (N-acetyl-alpha-glucosaminidase)
- GPRC5A (G protein-coupled receptor class C group 5 member A)
- DEFB1 (beta-defensin 1)
- PROM2 (prominin 2)
- FKBP1A (FKBP prolyl isomerase 1A)
- ANPEP (alanyl aminopeptidase, membrane)
- ADAM15 (ADAM metallopeptidase domain 15)
- HNRNPA2B1 (heterogeneous nuclear ribonucleoprotein A2/B1)
- HSPA4 (heat shock protein family A (Hsp70) member 4)
- SCNN1A (sodium channel epithelial 1 subunit alpha)
- LOC786363 (tumor susceptibility gene 101 protein)
- PGRMC1 (progesterone receptor membrane component 1)
- EPCIP (exosomal polycystin 1 interacting protein)
- BAG6 (BAG cochaperone 6)
- CD47 (CD47 molecule)
- SNAPIN (SNAP associated protein)
- ACE (angiotensin I converting enzyme)
- PKD2 (polycystin 2, transient receptor potential cation channel)
- PKD1 (polycystin 1, transient receptor potential channel interacting)
- MYOC (myocilin)
- SLC26A4 (solute carrier family 26 member 4)
- FN1 (fibronectin 1)
- GPRC5C (G protein-coupled receptor class C group 5 member C)
- CD274 (CD274 molecule)
- PROM1 (prominin 1)
- SLC2A4 (solute carrier family 2 member 4)
- AQP2 (aquaporin 2)
- BLOC1S6 (biogenesis of lysosomal organelles complex 1 subunit 6)
- GPRC5B (G protein-coupled receptor class C group 5 member B)
- AGO2 (argonaute RISC catalytic component 2)
- AHNAK (AHNAK nucleoprotein)
- TFRC (transferrin receptor)
- RAB5B (RAB5B, member RAS oncogene family)
- QSOX1 (quiescin sulfhydryl oxidase 1)
- XPNPEP2 (X-prolyl aminopeptidase 2)
- PKHD1 (PKHD1 ciliary IPT domain containing fibrocystin/polyductin)
- ANXA1 (annexin A1)
- CD9 (CD9 molecule)
- NSUN2 (NOP2/Sun RNA methyltransferase 2)
- CUBN (cubilin)
- VASN (vasorin)
- SDCBP (syndecan binding protein)

GO term: extracellular vesicle
Any vesicle that is part of the extracellular region.
Identifier: GO:1903561
Parent terms: is a vesicle; is a extracellular membrane-bounded organelle
Child terms with annotated genes: extracellular exosome (49); prominosome (2); microvesicle (4)
